# Pro-B cell, Lymph node

Organism: Mus musculus
Source: CellMarker 2.0
Tissue: Lymph node
Condition: normal

Marker genes (2):
- Spn (sialophorin): experiment (PMID 34435359)
- Ptprc (protein tyrosine phosphatase receptor type C): reported as B220; experiment (PMID 34435359)

Papers: LncRNA00492 is required for marginal zone B-cell development. Immunology 2021 (PMID 34435359)
